Organism: Gallus gallus
Source: Gene Ontology annotations
Aspect: biological process
Evidence codes: IBA biological aspect of ancestor; IEA electronic annotation; ISS sequence or structural similarity

Genes annotated directly (6):
- C1orf146 (C1orf146 homolog): involved in, IEA; IBA
- HORMAD1 (HORMA domain containing 1): involved in, IBA; IEA
- HORMAD2 (HORMA domain containing 2): involved in, IBA
- SYCE3: involved in, IEA; IBA
- TEX11 (testis expressed 11): involved in, IBA
- TRIP13 (thyroid hormone receptor interactor 13): involved in, IEA; ISS

Genes annotated directly: involved in, IEA (4):
MEIOC, SHOC1, SYCE2, SYCP1

GO term: synaptonemal complex assembly
The cell cycle process in which the synaptonemal complex is formed. This is a structure that holds paired chromosomes together during prophase I of meiosis and that promotes genetic recombination.
Identifier: GO:0007130
Synonyms: synaptonemal complex formation
Parent terms: is a cellular component assembly; is a chromosome organization involved in meiotic cell cycle; is a synaptonemal complex organization; part of homologous chromosome pairing at meiosis
Child terms with annotated genes: lateral element assembly (1)
